# primary autosomal recessive microcephaly 12

Organism: Rattus norvegicus
Source: Rat Genome Database disease ontology annotations
Evidence codes: ISO sequence orthology

A primary autosomal recessive microcephaly that has material basis in homozygous or compound heterozygous mutation in the CDK6 gene on chromosome 7q21.

Genes annotated directly (1):
- Cdk6 (cyclin-dependent kinase 6): ISO from OMIM; ISO from ClinVar PMID:25741868

Identifier: DOID:0070284
Synonyms: CDK6-related condition; MCPH12
Parent terms: is a autosomal recessive primary microcephaly
